Curated Gene Ontology annotations of one organism
Evidence codes: EXP inferred from experiment

beta-agarase activity (molecular function, GO:0033916)
- aga86A (Funoran endo-beta-hydrolase): enables, EXP PMID:32578425

Organism: Wenyingzhuangia aestuarii
